GO term: 'de novo' IMP biosynthetic process
Species: Rattus norvegicus
Database: Gene Ontology annotations
Description: The chemical reactions and pathways resulting in the formation of IMP, inosine monophosphate, by the stepwise assembly of a purine ring on ribose 5-phosphate.
Identifier: GO:0006189
Synonyms: 'de novo' IMP anabolism; 'de novo' IMP biosynthesis; 'de novo' IMP formation; 'de novo' IMP synthesis
Parent terms: is a IMP biosynthetic process
Aspect: biological process
Evidence codes: IBA biological aspect of ancestor; IDA direct assay; IEA electronic annotation; ISO sequence orthology

Genes annotated directly (6):
- Paics (phosphoribosylaminoimidazole carboxylase and phosphoribosylaminoimidazolesuccinocarboxamide synthase): acts upstream of or within, ISO | involved in, IEA; IBA; ISO
- Gart (phosphoribosylglycinamide formyltransferase, phosphoribosylglycinamide synthetase, phosphoribosylaminoimidazole synthetase): acts upstream of or within, ISO | involved in, IEA; ISO
- Pfas (phosphoribosylformylglycinamidine synthase): acts upstream of or within, ISO | involved in, IEA; ISO
- Atic (5-aminoimidazole-4-carboxamide ribonucleotide formyltransferase/IMP cyclohydrolase): acts upstream of or within, ISO | involved in, IDA PMID:9332377; IBA; IEA; ISO
- Adsl (adenylosuccinate lyase): involved in, IEA; ISO
- Ppat (phosphoribosyl pyrophosphate amidotransferase): involved in, IEA; ISO
